Organism: Homo sapiens
Source: Probes & Drugs

Targets (8):
- ALDH1A1 (aldehyde dehydrogenase 1 family member A1): biochemical pActivity 4.85
- FBXO3 (F-box protein 3): biochemical pActivity 4.8
- RORC (RAR related orphan receptor C): biochemical pActivity 4.65
- AMPC: biochemical pActivity 5.75
- HPGD (15-hydroxyprostaglandin dehydrogenase): biochemical pActivity 5.45
- LEF: biochemical pActivity 4.6
- FFP: biochemical pActivity 4.0
- GAA (alpha glucosidase): biochemical pActivity 4.55

Compound: PD230466
